Organism: Mus musculus
Source: miEAA, GO Annotations indirect mature

microRNAs (6):
- mmu-miR-124-3p
- mmu-miR-149-5p
- mmu-miR-155-5p
- mmu-miR-343
- mmu-miR-3473c
- mmu-miR-34b-5p

microRNA set: positive regulation of extracellular exosome assembly (GO:1903553)
